# Multiple Mitochondrial Dysfunctions Syndrome

Organism: Homo sapiens
Source: Harmonizome dataset DisGeNET Gene-Disease Associations
Set type: disease
Association: gene-disease associations curated from genetic association studies
Measurement: genetic association by data aggregation from genome-wide association and other genetic association studies

Genes (7):
ISCA1 PMPCB IBA57 VTI1A NFU1 BOLA3 ISCA2

Link: https://www.disgenet.org/browser/0/1/0/C3276432
